Gene list: CD56-dim Natural Killer 3 CL0000939
Species: Homo sapiens
Database: Enrichr library Azimuth Cell Types 2021
Set type: marker genes of a cell type
Resource: https://azimuth.hubmapconsortium.org/

Genes (10):
- CMC1 (C-X9-C motif containing 1)
- KLRC1 (killer cell lectin like receptor C1)
- XCL2 (X-C motif chemokine ligand 2)
- KLRB1 (killer cell lectin like receptor B1)
- IL2RB (interleukin 2 receptor subunit beta)
- KLRF1 (killer cell lectin like receptor F1)
- CCL5 (C-C motif chemokine ligand 5)
- TRDC (T cell receptor delta constant)
- KLRD1 (killer cell lectin like receptor D1)
- SYNE2 (spectrin repeat containing nuclear envelope protein 2)
